Organism: Caenorhabditis elegans
Source: Gene Ontology annotations
Aspect: biological process
Evidence codes: IMP mutant phenotype

Genes annotated directly (1):
- mig-2 (Ras-related C3 botulinum toxin substrate 1;Signal recognition particle protein): involved in, IMP (has input ani-1; occurs in AQR; happens during neuron migration) PMID:25843030

GO term: protein localization to cell leading edge
A process in which a protein is transported to, or maintained in, a location within a cell leading edge.
Identifier: GO:1902463
Synonyms: protein localisation in cell leading edge; protein localisation to cell leading edge; protein localization in cell leading edge
Parent terms: is a intracellular protein localization
